Organism: Drosophila melanogaster
Source: Alliance of Genome Resources disease annotations
Evidence codes: IEA electronic annotation

Associated genes (1):
- hop (hopscotch): implicated via orthology, IEA based on JAK3 (Hsa)

Disease: T-cell prolymphocytic leukemia
A prolymphocytic leukemia that is characterized by the proliferation of small to medium sized prolymphocytes with a mature T-cell phenotype, involving the blood, bone marrow, lymph nodes, liver, spleen, and skin.
Identifier: DOID:0081042
Synonyms: chronic T-lymphocytic leukemia; Prolymphocytic leukemia, T-cell type; T-cell chronic leukemia; T-cell chronic lymphocytic leukemia; T-Cell Prolymphocytic Leukemias; T-Cell Prolymphocytic Leukemia, Somatic
Parent terms: is a prolymphocytic leukemia; is a T-cell acute lymphoblastic leukemia
